MP_ABNORMAL_FLUID_INTAKE
Mus musculus, MSigDB 2026.2.Mm, Mammalian Phenotype Ontology

significant anomaly in the total amount of fluid taken in over time when compared to the normal state

Exact source: MP:0011947

Members (130):
- Ace (angiotensin I converting enzyme)
- Adcy6 (adenylate cyclase 6)
- Adm (adrenomedullin)
- Afmid (arylformamidase)
- Agpat2 (1-acylglycerol-3-phosphate O-acyltransferase 2)
- Agt (angiotensinogen)
- Agtr1a (angiotensin II receptor, type 1a)
- Agtr2 (angiotensin II receptor, type 2)
- Akr1b1 (aldo-keto reductase family 1 member B)
- Aldh2 (aldehyde dehydrogenase 2, mitochondrial)
- Alk (anaplastic lymphoma kinase)
- Alkal2 (ALK and LTK ligand 2)
- Aplnr (apelin receptor)
- Apoe (apolipoprotein E)
- Aprt (adenine phosphoribosyl transferase)
- Aqp2 (aquaporin 2)
- Aqp3 (aquaporin 3)
- Arhgap17 (Rho GTPase activating protein 17)
- Atp6v0a4 (ATPase, H+ transporting, lysosomal V0 subunit A4)
- Avp (arginine vasopressin)
- Avpr2 (arginine vasopressin receptor 2)
- Brs3 (bombesin-like receptor 3)
- Bscl2 (BSCL2 lipid droplet biogenesis associated, seipin)
- Cacna1b (calcium channel, voltage-dependent, N type, alpha 1B subunit)
- Cacna1c (calcium channel, voltage-dependent, L type, alpha 1C subunit)
- Cckbr (cholecystokinin B receptor)
- Ccl2 (C-C motif chemokine ligand 2)
- Ccl3 (C-C motif chemokine ligand 3)
- Ccr2 (C-C motif chemokine receptor 2)
- Ccr5 (C-C motif chemokine receptor 5)
- Cd63 (CD63 antigen)
- Cdk4 (cyclin dependent kinase 4)
- Cep290 (centrosomal protein 290)
- Chrm3 (cholinergic receptor, muscarinic 3, cardiac)
- Cisd2 (CDGSH iron sulfur domain 2)
- Cldn17 (claudin 17)
- Cln3 (CLN3 lysosomal/endosomal transmembrane protein, battenin)
- Col4a4 (collagen, type IV, alpha 4)
- Ctsa (cathepsin A)
- Cyp11b2 (cytochrome P450, family 11, subfamily b, polypeptide 2)
- Dbnl (drebrin-like)
- Dnajc30 (DnaJ heat shock protein family (Hsp40) member C30)
- Drd2 (dopamine receptor D2)
- Drd3 (dopamine receptor D3)
- Elapor1 (endosome-lysosome associated apoptosis and autophagy regulator 1)
- Epm2a (epilepsy, progressive myoclonic epilepsy, type 2 gene alpha)
- Eps8 (EGFR pathway substrate 8)
- Faah (fatty acid amide hydrolase)
- Fgf10 (fibroblast growth factor 10)
- Frrs1 (ferric-chelate reductase 1)
- Fundc1 (FUN14 domain containing 1)
- Fxyd4 (FXYD domain-containing ion transport regulator 4)
- Gabra5 (gamma-aminobutyric acid type A receptor subunit alpha 5)
- Gdf15 (growth differentiation factor 15)
- Gfra2 (glial cell line derived neurotrophic factor family receptor alpha 2)
- Glis2 (GLIS family zinc finger 2)
- Gm26330 (predicted gene, 26330)
- Gm41261 (predicted gene, 41261)
- Gnas (GNAS complex locus)
- Gria3 (glutamate receptor, ionotropic, AMPA3 (alpha 3))
- Grin1 (glutamate receptor, ionotropic, NMDA1 (zeta 1))
- Grm5 (glutamate receptor, metabotropic 5)
- Grn (granulin)
- Hif1an (hypoxia-inducible factor 1, alpha subunit inhibitor)
- Hnf4g (hepatocyte nuclear factor 4, gamma)
- Hprt1 (hypoxanthine phosphoribosyltransferase 1)
- Htr1b (5-hydroxytryptamine (serotonin) receptor 1B)
- Ins2 (insulin II)
- Irs2 (insulin receptor substrate 2)
- Itpr3 (inositol 1,4,5-triphosphate receptor 3)
- Kcnj1 (potassium inwardly-rectifying channel, subfamily J, member 1)
- Lclat1 (lysocardiolipin acyltransferase 1)
- Lepr (leptin receptor)
- Manf (mesencephalic astrocyte-derived neurotrophic factor)
- Mapt (microtubule-associated protein tau)
- Mark4 (MAP/microtubule affinity regulating kinase 4)
- Mchr1 (melanin-concentrating hormone receptor 1)
- Mmp17 (matrix metallopeptidase 17)
- Mpdz (multiple PDZ domain crumbs cell polarity complex component)
- Mtss1 (MTSS I-BAR domain containing 1)
- Myc (Myc proto-oncogene, bHLH transcription factor)
- Myh1 (myosin, heavy polypeptide 1, skeletal muscle, adult)
- Myo7a (myosin VIIA)
- Nedd4l (neural precursor cell expressed, developmentally down-regulated gene 4-like)
- Nos1 (nitric oxide synthase 1, neuronal)
- Npr3 (natriuretic peptide receptor 3)
- Npy1r (neuropeptide Y receptor Y1)
- Npy2r (neuropeptide Y receptor Y2)
- Npy4r (neuropeptide Y receptor Y4)
- Nr1h4 (nuclear receptor subfamily 1, group H, member 4)
- Opn3 (opsin 3)
- Pdss2 (prenyl (solanesyl) diphosphate synthase, subunit 2)
- Phospho1 (phosphatase, orphan 1)
- Pomc (pro-opiomelanocortin-alpha)
- Pparg (peroxisome proliferator activated receptor gamma)
- Prokr1 (prokineticin receptor 1)
- Psap (prosaposin)
- Ptger1 (prostaglandin E receptor 1 (subtype EP1))
- Ren1 (renin 1 structural)
- Scarb2 (scavenger receptor class B, member 2)
- Scd1 (stearoyl-Coenzyme A desaturase 1)
- Sctr (secretin receptor)
- Scube3 (signal peptide, CUB domain, EGF-like 3)
- Sirt1 (sirtuin 1)
- Slc12a1 (solute carrier family 12, member 1)
- Slc14a1 (solute carrier family 14 (urea transporter), member 1)
- Slc14a2 (solute carrier family 14 (urea transporter), member 2)
- Slc16a10 (solute carrier family 16 (monocarboxylic acid transporters), member 10)
- Slc18a2 (solute carrier family 18 (vesicular monoamine), member 2)
- Slc29a1 (solute carrier family 29 (nucleoside transporters), member 1)
- Slc2a9 (solute carrier family 2 (facilitated glucose transporter), member 9)
- Slc5a2 (solute carrier family 5 (sodium/glucose cotransporter), member 2)
- Slc6a1 (solute carrier family 6 (neurotransmitter transporter, GABA), member 1)
- Stub1 (STIP1 homology and U-Box containing protein 1)
- Synm (synemin, intermediate filament protein)
- Taok2 (TAO kinase 2)
- Tgfb1 (transforming growth factor, beta 1)
- Trib2 (tribbles pseudokinase 2)
- Trim37 (tripartite motif-containing 37)
- Trpv1 (transient receptor potential cation channel, subfamily V, member 1)
- Trpv4 (transient receptor potential cation channel, subfamily V, member 4)
- Trpv5 (transient receptor potential cation channel, subfamily V, member 5)
- Ube2j1 (ubiquitin-conjugating enzyme E2J 1)
- Umod (uromodulin)
- Unc5c (unc-5 netrin receptor C)
- Unc79 (unc-79 homolog)
- Uox (urate oxidase)
- Vamp8 (vesicle-associated membrane protein 8)
- Vdr (vitamin D (1,25-dihydroxyvitamin D3) receptor)
- Wnt10a (WNT family member 10A)
